Disease: striatal degeneration 2
Species: Danio rerio
Database: Alliance of Genome Resources disease annotations
Description: A multiple system atrophy characterized by hyperkinetic movements, mainly chorea, resulting from dysfunction of the basal ganglia that has material basis in heterozygous mutation in the PDE10A gene on chromosome 6q27.
Identifier: DOID:0060998
Synonyms: ADSD2; striatal degeneration, autosomal dominant 2
Parent terms: is a multiple system atrophy; is a Striatal Degeneration, Autosomal Dominant
Evidence codes: IEA electronic annotation

Associated genes (1):
- pde10a (phosphodiesterase 10A): implicated via orthology, IEA based on PDE10A (Hsa)
